Organism: Homo sapiens
Source: Harmonizome dataset GAD Gene-Disease Associations
Set type: disease
Association: gene-disease associations curated from genetic association studies
Measurement: genetic association by data aggregation from genome-wide association and other genetic association studies

Genes (7):
- CCT5 (chaperonin containing TCP1 subunit 5)
- ELP1 (elongator acetyltransferase complex subunit 1)
- NGF (nerve growth factor)
- NTRK1 (neurotrophic receptor tyrosine kinase 1)
- RAB7A (RAB7A, member RAS oncogene family)
- SPTLC1 (serine palmitoyltransferase long chain base subunit 1)
- WNK1 (WNK lysine deficient protein kinase 1)

Gene set: hereditary sensory and autonomic neuropathies
